# Cervix - Endocervix Female 40-49

Organism: Homo sapiens
Source: Enrichr library GTEx Tissues V8 2023
Set type: genes expressed above or below average in a tissue or tissue sample
Resource: https://gtexportal.org/home/

Up-regulated or higher (100):
CPXM1, THSD4, ISLR, EMX2, OR10AC1, KCNG1, FOXL2NB, ISOC1, SULF2, SPEF2, HOXD9, KIF26A, DCHS1, CDKL1, FBLN1, C1QTNF6, COL27A1, NFATC4, AR, ADAMTS19, SMO, FOXL2, GUCY1A2, OR4C15, MASP1,
PKD1L2, ESR1, PLEKHS1, ELFN1, DIO3, MATN1, PTPRU, SFRP1, OSR2, SP5, ADAMTSL5, ADAM33, ADGRA2, TMEM200B, FAM20A, COL5A1, SCGB2A1, MEX3A, SPON2, MATN2, LRFN5, EPHB4, COL16A1, HOXD10, MFAP2,
NBL1, HOXA13, HOXA10, PAEP, PTK7, COL3A1, SNCAIP, REM1, RPRM, SERTM1, EDNRA, LEFTY2, PMEPA1, WFDC2, COLEC12, STX18, PRLR, LAMC3, MUC16, ALDH1A2, SFRP4, WDR86, RSPO1, MDK, KLHL13,
MMP11, ZNF704, ADRA2C, SOX4, C17orf58, XKR5, PBX1, MITF, PAMR1, WNT2, SALL1, GDF7, STRA6, MSX1, IL17RB, ZNF516, SCUBE2, PGR, TSHZ3, RGPD2, SCGB1D4, NXNL2, IGFBP5, HOXD11, HOXA11
